Relations of Homo sapiens PRKD3 in MSigDB transcription factor motif sets, through Pathway Commons

PRKD3 has its expression controlled by IRF1; IRF2.